Curated Gene Ontology annotations of one organism
Evidence codes: ISS sequence or structural similarity

cytoplasm (cellular component, GO:0005737)
- trmJ (tRNA (cytidine/uridine-2'-O-)-methyltransferase TrmJ): located in, ISS

plasma membrane (cellular component, GO:0005886)
- corA (Magnesium transport protein CorA): located in, ISS

alpha,alpha-trehalose-phosphate synthase (UDP-forming) activity (molecular function, GO:0003825)
- otsA (Trehalose-6-phosphate synthase): enables, ISS

protein homodimerization activity (molecular function, GO:0042803)
- hemF (Oxygen-dependent coproporphyrinogen-III oxidase): enables, ISS

tRNA (cytidine(32)-2'-O-ribose)-methyltransferase activity (molecular function, GO:0106339)
- trmJ: enables, ISS

tRNA (cytidine(32)/uridine(32)-2'-O-ribose)-methyltransferase activity (molecular function, GO:0160206)
- trmJ: enables, ISS

transaldolase activity (molecular function, GO:0004801)
- tal (Transaldolase): enables, ISS

Organism: Sodalis glossinidius str. 'morsitans'
